ubiquitin conjugating enzyme binding
Dictyostelium discoideum, Gene Ontology annotations

Binding to a ubiquitin conjugating enzyme, any of the E2 proteins.

Identifier: GO:0031624
Parent terms: is a ubiquitin-like protein conjugating enzyme binding
Aspect: molecular function
Evidence codes: IBA biological aspect of ancestor

Genes annotated directly: enables, IBA (20):
- DDB_G0275145 (hypothetical protein)
- DDB_G0270130 (hypothetical protein)
- DDB_G0271956 (IBR zinc finger-containing protein)
- DDB_G0278981 (TRIAD1 protein)
- DDB_G0283939 (hypothetical protein)
- DDB_G0283425 (hypothetical protein)
- DDB_G0285763 (hypothetical protein)
- rbrA (C3HC4-type zinc finger-containing protein)
- DDB_G0277577 (hypothetical protein)
- DDB_G0291612 (hypothetical protein)
- DDB_G0284325 (hypothetical protein)
- DDB_G0291011 (hypothetical protein)
- DDB_G0276793 (hypothetical protein)
- DDB_G0292642 (hypothetical protein)
- DDB_G0286289 (hypothetical protein)
- DDB_G0289043 (hypothetical protein)
- cnrK (RING zinc finger-containing protein)
- DDB_G0285987 (hypothetical protein)
- DDB_G0275171 (hypothetical protein)
- DDB_G0288683 (hypothetical protein)
